# BETULINIC ACID

Organism: Homo sapiens
Source: Probes & Drugs

Targets (17):
- AKR1B1 (aldo-keto reductase family 1 member B): biochemical pActivity 4.96
- AKR1B10 (aldo-keto reductase family 1 member B10): biochemical pActivity 5.7
- ALB (albumin): biochemical pActivity 5.89
- BOTA: biochemical pActivity 4.77
- DPP4 (dipeptidyl peptidase 4): biochemical pActivity 4.25
- GDI1 (GDP dissociation inhibitor 1): biochemical pActivity 5.04
- GLI1 (GLI family zinc finger 1): cellular pActivity 4.5
- GPBAR1 (G protein-coupled bile acid receptor 1): agonist; biochemical pActivity 5.98; cellular pActivity 5.98
- NT5E (5'-nucleotidase ecto): biochemical pActivity 5.14
- POLB (DNA polymerase beta): biochemical pActivity 4.42
- PTPN1 (protein tyrosine phosphatase non-receptor type 1): biochemical pActivity 5.82
- PYGM (glycogen phosphorylase, muscle associated): biochemical pActivity 4.37
- REP: biochemical pActivity 5.0
- RORC (RAR related orphan receptor C): biochemical pActivity 5.57
- RPL7 (ribosomal protein L7): inhibitor
- SAE1 (SUMO1 activating enzyme subunit 1): biochemical pActivity 4.96
- UBA2 (ubiquitin like modifier activating enzyme 2): biochemical pActivity 4.96
